# cell wall biogenesis

Organism: Arabidopsis thaliana
Source: Gene Ontology annotations
Aspect: biological process
Evidence codes: IBA biological aspect of ancestor; IEA electronic annotation; IGI genetic interaction; IMP mutant phenotype; NAS non-traceable author statement; TAS traceable author statement

A cellular process that results in the biosynthesis of constituent macromolecules, assembly, and arrangement of constituent parts of a cell wall. Includes biosynthesis of constituent macromolecules, such as proteins and polysaccharides, and those macromolecular modifications that are involved in synthesis or assembly of the cellular component. A cell wall is the rigid or semi-rigid envelope lying outside the cell membrane of plant, fungal and most prokaryotic cells, maintaining their shape and protecting them from osmotic lysis.

Genes annotated directly (24):
- ARA-2 (Ras-related small GTP-binding family protein): acts upstream of or within, IMP PMID:24124508
- AT1G70630 (Nucleotide-diphospho-sugar transferase family protein): acts upstream of or within, IMP PMID:23396039 | involved in, IBA
- CSLD5 (cellulose synthase-like D5): acts upstream of or within, NAS PMID:17892446
- GALS1 (glycosyltransferase family protein (DUF23)): acts upstream of or within, IMP PMID:23243126
- GALS2 (glycosyltransferase family protein (DUF23)): acts upstream of or within, IMP PMID:23243126
- GALS3 (glycosyltransferase family protein (DUF23)): acts upstream of or within, IMP PMID:23243126
- GLCAK (glucuronokinase G): acts upstream of or within, TAS PMID:19951951
- GUT1 (Exostosin family protein): acts upstream of or within, IMP PMID:25141999
- PPa1 (pyrophosphorylase 1): acts upstream of or within, IGI with AVP1 PMID:29691313; IMP PMID:29691313
- QUA3 (S-adenosyl-L-methionine-dependent methyltransferases superfamily protein): involved in, IMP PMID:21725030
- RABA1c (RAB GTPase homolog A1C): acts upstream of or within, IMP PMID:24124508
- RABA1d (RAB GTPase homolog A1D): acts upstream of or within, IMP PMID:24124508
- RABA1g (RAB GTPase homolog A1G): acts upstream of or within, IMP PMID:24124508
- RABA1i (RAB GTPase homolog A1I): acts upstream of or within, IMP PMID:24124508
- RABA2b (RAB GTPase homolog A2B): acts upstream of or within, IMP PMID:24124508
- RABA2D (RAB GTPase homolog A2D): acts upstream of or within, IMP PMID:24124508
- RABA3 (RAB GTPase homolog A3): acts upstream of or within, IMP PMID:24124508
- RABA4a (RAB GTPase homolog A4A): acts upstream of or within, IMP PMID:24124508
- RABA4B (RAB GTPase homolog A4B): acts upstream of or within, IMP PMID:24124508
- RABA4E (miscRNA): acts upstream of or within, IMP PMID:24124508
- RHD1 (NAD(P)-binding Rossmann-fold superfamily protein): acts upstream of or within, IMP PMID:17496119
- RHS8 (root hair specific 8): acts upstream of or within, IMP PMID:23175743
- UGE2 (UDP-D-glucose/UDP-D-galactose 4-epimerase 2): acts upstream of or within, IMP PMID:17496119
- VPS9A (Vacuolar sorting protein 9 (VPS9) domain-containing protein): acts upstream of or within, IMP PMID:18055610

Genes annotated directly: involved in, IEA (43):
XTH7, XTH26, XTH19, XTH16, XTH12, TCH4, XTH8, XTH29, XTH31, XTH9, FUT2, FUT4, XTH24, FUT9, XTH30, FUT3, XTH1, XTH4, XTH20, XTH15, XTH5, XTH10, XTH3, XTH17, EXGT-A3,
XTH11, FUT5, XTH25, XTH2, XTH14, XTH18, XTH6, XTH28, XTH13, FUT8, XTH33, FUT10, FUT6, XTH32, XTH21, FT1, XTR6, FUT7

Further genes annotated to more specific terms (185):
ARAD2, AT1G11990, AT1G27930, AT1G28240, AT1G29200, AT1G30800, AT1G44120, AT1G62330, AT1G67330, AT1G68470, AT1G71690, AT1G76670, AT1G77460, AT1G78400, AT2G15440, AT2G16385, AT2G18840, AT2G28315, AT2G32580, AT2G36570, AT2G41770, AT3G03210, AT3G26370, AT3G49720, AT3G57280,
AT3G57420, AT4G24530, AT4G24910, AT4G30260, AT4G34600, AT4G34660, AT5G12150, AT5G19390, AT5G65470, ATCSLB05, AtkdsA1, ATKDSA2, ATSAC1, BXL1, CESA1, CESA10, CESA2, CESA4, CESA5, CESA6, CESA9, CEV1, CGR3, COB, COBL1,
COBL2, COBL5, COBL6, COBL7, COBL8, CSI1, CSLB01, CSLB02, CSLB03, CSLB04, CSLB06, CSLD1, CSLD2, CSLD3, CSLD4, CSLD6, CSLE1, CSLG1, CSLG2, CSLG3, DL1, DWF1, eEF-1Bb1, ERF38, ERH3,
ESK1, EXO70A1, F8H, FEI2, FLA11, FLA12, FLA13, FLA6, FLA7, FLA9, FRA1, FRA8, GATL5, GATL6, GATL7, GAUT1, GAUT11, GAUT12, GAUT13, GAUT14, GAUT2, GSO1, GSO2, GUT2, GXM2,
GXM3, GXMT1, IQD13, IQD14, IRX1, IRX12, IRX14, IRX14-L, IRX15, IRX15-L, IRX3, IRX6, IRX9, IRX9-L, KINESIN-13A, KOB1, LEW3, MAP70-1, MAP70-5, MGP4, MOR1, MSR1, MSR2, MUR4, MYB26,
MYB46, MYB52, NAC012, NAC015, NAC066, NAC070, NMD3, NST1, PARVUS, PGSIP1, PGSIP2, PGSIP3, PGSIP4, PGSIP5, PHIP1, PNT1, PRL1, QUA1, RAB6A, REN1, RGP1, RGP2, RGXT1, RGXT2, RGXT3,
RHD3, RHS13, RIC1, RIC4, RWA1, RWA2, RWA3, RWA4, RWP1, SAC9, SAR1, SHV2, SMB, SYP61, TBL14, TBL15, TBL16, TBL3, TBL31, TBL32, TBL33, TBL34, TBL35, TED6, TED7,
TPS1, TRANS11, TSD2, TUF, UXS3, UXS5, VAMP721, WAT1, WRKY12, XEG113

Identifier: GO:0042546
Parent terms: is a cellular component biogenesis; is a cell wall organization or biogenesis
Child terms with annotated genes: plant-type cell wall biogenesis (184); cell wall macromolecule biosynthetic process (87); cell wall assembly (21)
